GO term: Notch signaling pathway
Species: Bos taurus
Database: Gene Ontology annotations
Description: The series of molecular signals initiated by an extracellular ligand binding to the receptor Notch on the surface of a target cell, and ending with the regulation of a downstream cellular process, e.g. transcription.
Identifier: GO:0007219
Synonyms: N signaling pathway; N signalling pathway; Notch receptor signaling pathway; Notch receptor signalling pathway; Notch signalling pathway; Notch-receptor signaling pathway
Parent terms: is a cell surface receptor signaling pathway
Child terms with annotated genes: positive regulation of transcription of Notch receptor target (4); Notch receptor processing, ligand-dependent (1); Notch signaling pathway involved in arterial endothelial cell fate commitment (1)
Aspect: biological process
Evidence codes: IBA biological aspect of ancestor; IEA electronic annotation; ISS sequence or structural similarity

Genes annotated directly (3):
- ADAM10 (ADAM metallopeptidase domain 10): involved in, ISS; IBA; IEA
- APH1A (aph-1 homolog A, gamma-secretase subunit): involved in, IBA; IEA
- HEY1 (hes related family bHLH transcription factor with YRPW motif 1): involved in, IEA; ISS; IBA

Genes annotated directly: involved in, IEA (28):
APH1B, ASCL1, BLOC1S2, CFAP58, DLL1, DLL4, DTX3, DTX3L, DTX4, GNPTAB, HOXD3, IL17A, JAG1, JAG2, MAML1, MAML2, MAML3, NOTCH1, NOTCH2, NOTCH3, NOTCH4, NRARP, POFUT1, RITA1, SIX1,
SNAI1, SNAI2, ZNF423

Genes annotated directly: involved in, IEA; IBA (5):
DLL3, DTX1, DTX2, HES1, HEYL

Genes annotated directly: involved in, IBA (6):
MIB1, PSEN1, RBPJ, PSEN2, HELT, SUSD5
